protein-pyridoxal-5-phosphate linkage via peptidyl-N6-pyridoxal phosphate-L-lysine
Sus scrofa, Gene Ontology annotations

The modification of peptidyl-lysine to form N6-pyridoxal phosphate-L-lysine.

Identifier: GO:0018272
Parent terms: is a peptidyl-lysine modification; is a protein-pyridoxal-5-phosphate linkage
Aspect: biological process
Evidence codes: ISS sequence or structural similarity

Genes annotated directly (1):
- CTH (cystathionine gamma-lyase): involved in, ISS
